Phenotype: epithelial system development variant
Species: Caenorhabditis elegans
Database: WormBase phenotype annotations
Description: Any variation in the progression of the epithelial system over time, from its formation to its mature state compared to control.
Identifier: WBPhenotype:0000619
Parent terms: is a organ system development variant
Child terms with annotated genes: exploded through vulva (415); basal lamina development variant (3); epithelial development variant (103); epidermal shedding (1)
Further genes annotated only to more specific terms: 490

Genes whose perturbation gives this phenotype (3):
- cki-1 (Cyclin-dependent kinase inhibitor 1): (RNAi) WBPaper00006027
- epi-1 (Laminin-like protein epi-1): (allele) WB:WBVar01473875
- hbl-1 (C2H2-type domain-containing protein;Hunchback-like protein): (RNAi) WBPaper00003392
